Organism: Homo sapiens
Source: Harmonizome
Gene-phenotype associations extracted from published GWAS by automated text-mining

Corneal Opacity: CYP1B1, FLNA, LCAT, PAX6, SLC4A11, TFAP2A
  A reduction of corneal clarity. (Human Phenotype Ontology, HP_0007957)
Olfaction Disorders: APOE, ATP13A2, GBA1, LRRK2, SNCA
Heat Stress Disorders: ACE
Binge-Eating Disorder: ANKK1, DRD2, GHR, GHRL, HTR2A, NPY
Inhalant Abuse: CHRNA3, CHRNA5, CHRNB4
Nerve Sheath Neoplasms: BRAF, KRAS, NF1, TP53
Ulna Fractures: GC, NADSYN1
  Fractures of the larger bone of the forearm. (Experimental Factor Ontology, EFO_0003950)
Lead Poisoning, Nervous System, Childhood: ALAD, DRD4, SLC15A2
Digestive System Diseases: CYP3A4, CYP3A5
Shoulder Fractures: IGF1
Cystadenoma, Serous: BRAF, KRAS, MUC1, MUC16, TRIM46
Adenoma, Chromophobe: GNAI2, GNAS
Jejunal Neoplasms: APC, MLH1, MSH2, MSH6, PMS2
Spherocytosis, Hereditary: ANK1, SLC4A1
Reflex, Abnormal: GLRA1, GLRB, SLC6A5
Epilepsy, Complex Partial: ABCC2, APOE
Fractures, Compression: COL1A1
Reactive Attachment Disorder: COMT, DRD2, DRD4, OXTR, SLC6A4
Penile Induration: HLA-A, HLA-B, HLA-C, SERPINA1, TGFB1, WNT2
Communication Disorders: TBR1
Conversion Disorder: COMT
  A somatoform disorder that involves numbness, blindness, paralysis or fits without a neurological cause. (Human Disease Ontology, DOID_1768)
Schizoid Personality Disorder: SLC6A4
  A personality disorder that is characterized by a lack of interest in social relationships, a tendency towards a solitary lifestyle, secretiveness, emotional coldness and sometimes sexual apathy, with a simultaneous rich, elaborate and exclusively internal fantasy world. (Human Disease Ontology, DOID_10936)
Vitelliform Macular Dystrophy: BEST1, C3, CFH, HTRA1, PRPH2
  A macular degeneration that can cause progressive vision loss, it is characterized by the disruption of cells in a small area near the center of the retina, the macula. (Human Disease Ontology, DOID_0050661)
Nutrition Disorders: AGT, APOE, CFTR, CYP3A7, ENPP1, VDR
Muscular Atrophy: MMD, MMD2, MSTN, TNF
Uveitis, Posterior: CCL2, CCL5, CCR5, CFH, IL27, BLTP1
Mental Competency: FADS2
Mixed Connective Tissue Disease: HLA-DRB1, TNF
  A collagen disease that is considered an overlap of three diseases, systemic lupus erythematosus, scleroderma, and polymyositis with very high titers of circulating antinuclear antibody to a ribonucleoprotein antigen. (Human Disease Ontology, DOID_3492)
Echogenic Bowel: CFTR
  Echogenic bowel is defined as fetal bowel with homogenous areas of echogenicity that are equal to or greater than that of surrounding bone. (Human Phenotype Ontology, HP_0010943)
Psychoses, Alcoholic: SLC6A3, SLC6A4

Collection: HuGE Navigator Gene-Phenotype Associations
